# hepatoma

Organism: Homo sapiens
Source: Harmonizome dataset GeneRIF Biological Term Annotations
Set type: biological term
Association: gene-biological term associations from literature-supported statements describing functions of genes
Measurement: association by literature curation

A primary malignant neoplasm of epithelial liver cells. It ranges from a well-differentiated tumor with EPITHELIAL CELLS indistinguishable from normal HEPATOCYTES to a poorly differentiated neoplasm. The cells may be uniform or markedly pleomorphic, or form GIANT CELLS. Several classification schemes have been suggested.. Tumors or cancer of the LIVER.|A malignant tumor that arises from hepatocytes. Hepatocellular carcinoma is relatively rare in the United States but very common in all African countries south of the Sahara and in Southeast Asia. Most cases are seen in patients over the age of 50 years, but this tumor can also occur in younger individuals and even in children. Hepatocellular carcinoma is more common in males than females and is associated with hepatitis B, hepatitis C, chronic alcohol abuse and cirrhosis. Serum elevation of alpha-fetoprotein occurs in a large percentage of patients with hepatocellular carcinoma. Grossly, hepatocellular carcinoma may present as a single mass, as multiple nodules, or as diffuse liver involvement. Microscopically, there is a wide range of differentiation from tumor to tumor (well differentiated to poorly differentiated tumors). Hepatocellular carcinomas quickly metastasize to regional lymph nodes and lung. The overall median survival of untreated liver cell carcinoma is about 4 months. The most effective treatment of hepatocellular carcinoma is complete resection of the tumor. Lately, an increasing number of tumors have been treated with liver transplantation. --2002|A malignant tumor that arises from hepatocytes. Hepatocellular carcinoma is relatively rare in the United States but very common in all African countries south of the Sahara and in Southeast Asia. Most cases are seen in patients over the age of 50 years, but this tumor can also occur in younger individuals and even in children. Hepatocellular carcinoma is more common in males than females and is associated with hepatitis B, hepatitis C, chronic alcohol abuse and cirrhosis. Serum elevation of alpha-fetoprotein occurs in a large percentage of patients with hepatocellular carcinoma. Grossly, hepatocellular carcinoma may present as a single mass, as multiple nodules, or as diffuse liver involvement. Microscopically, there is a wide range of differentiation from tumor to tumor (well differentiated to poorly differentiated tumors). Hepatocellular carcinomas quickly metastasize to regional lymph nodes and lung. The overall median survival of untreated liver cell carcinoma is about 4 months. The most effective treatment of hepatocellular carcinoma is complete resection of the tumor. Lately, an increasing number of tumors have been treated with liver transplantation. (Experimental Factor Ontology, EFO_0000182)

Genes (320):
ADAMTS13, IFIH1, NPM1, PROX1, MAT1A, HPGD, SPRY2, SERPINB3, RBPJ, SP3, PIK3CA, CDKN2C, LAMTOR5, STAT1, TTR, HMGB1, SHBG, CXCR1, CXCR2, GPC3, IQSEC1, TP53, TRPC1, APOH, CD46,
RAD23B, SNCG, AQP8, MET, PRKCI, FOXO3, PDCD4, TJP1, GH1, CA3, DUSP1, APOBEC3G, CAPN1, FTH1, BMAL1, LIPC, RICTOR, HULC, ORAI1, UBD, CD226, HSPA9, CTNND1, FGF2, QKI,
MIR451A, ALAD, POLL, IL22, HSPB1, TERT, IGFBP1, LAPTM4B, MIR155, CDK6, CTSH, PTEN, IFT88, MYC, MIR27A, ALOX5, NDRG2, MIR509-3, BIRC5, DNAJB1, SRC, CDK4, ADH1B, FOXP3, PTPRK,
SSX2IP, DLGAP5, ERBB2, SSB, IGF2R, TFR2, OCLN, SFRP5, ISX, MAP3K2, CDKN2A, ING1, PTPRT, BCL2L1, SLC10A2, FHIT, BNIP3, DAPK1, LASP1, DNMT1, APOA1, HSPA5, RETN, JUNB, MTTP,
SP1, HK2, MIR210, IL6R, MAPKAPK5, MAPK14, HDGFL1, EGFR, AREG, GAPDH, PTK2, MIR520E, FOXO1, RAC1, NR1H4, ERCC3, PER1, FBXO7, MLC1, DCN, SDC4, IL1RAP, PPARGC1A, TLR3, MIR21,
STMN2, TNFSF10, GSK3B, PVR, ASIP, TKTL1, CAPN2, CCND1, IGF2, DFFB, PDCD1, CYP7A1, RB1, ANG, MIR1291, ADH4, SIRT1, FOXO4, HAMP, BAX, MGAT5, PPIB, APOA5, APOB, ACO1,
MAPK8, PLSCR1, TGFB1, ERCC2, ZNF24, RAB18, MTOR, CKS1B, MIR142, LPA, APOE, SQSTM1, TFRC, SPON2, TNFRSF10B, GFER, DRAM1, ANGPTL4, EP300, PCBP1, MMP9, HIF1A, THRB, SLC1A5, SLC23A1,
NFE2L2, CTNNB1, MIA2, MIR181A1, CDK1, FLT1, BSG, EPAS1, CYP1A2, SLC39A14, SLC30A1, SULF2, ACSL4, XPC, NR1I3, NQO1, HNF1A, STIM1, OGG1, ECI1, ERN1, SCG3, COL18A1, PRKCA, RPTOR,
PLIN2, SCO2, SELENOS, CD82, NOCT, USF2, VEGFA, MIR148A, GJA1, FZD9, HIPK2, CLOCK, MIR223, MIR205, MAT2A, CAPNS1, EIF2A, NFKB1, DNMT3B, APOC3, CASP8, NR0B2, SKP2, IL24, ABCB1,
AFP, ANXA2, IFNA2, CXCL12, PTGS2, RAB4A, MIR1228, HNF4A, TBP, IL1A, MLXIPL, CDH13, FOXA2, MAD2L1, IGF1R, E2F1, CLDN1, HSPD1, CYP2E1, F2RL1, HINT1, THAP11, SNAI1, MIR17HG, SERPINA1,
PAK1, CD47, ATF5, HMBS, EZH2, MAP2K7, AIFM3, ITGA3, LRRFIP1, KL, SREBF1, GNMT, CDKN1B, SFRP1, MCL1, NR4A1, CD44, CDK2, AKT1, TGFBI, ESR1, IFNL1, PEG10, EEF1A1, CYP2B6,
PIM3, ADAM10, HSPB2, SLC12A2, CD81, RGN, ID2, ZNF443, NCK1, SDC1, CXCR4, MMP3, IL1B, SLC23A2, TLR7, RIGI, STAT3, HMOX1, PRF1, CEBPB, ITGB1, ATP7B, PLK1, MNT, HGF,
DKK4, EPHA2, IGF1, OPRM1, IGF2-AS, KDR, ARF6, TNFRSF10A, FAS, PINX1, CTNNBIP1, ANXA3, CXCL8, APC, BCL2, TF, CASP3, HMBOX1, ADH1C, CDKN1A
